Cell type: Neural progenitor cell, Brain, Glioblastoma
Species: Homo sapiens
Database: CellMarker 2.0
Cell Ontology: CL:0011020
Papers: An Integrative Model of Cellular States, Plasticity, and Genetics for Glioblastoma. Cell 2019 (PMID 31327527)
Tissue: Brain
Condition: Glioblastoma

Marker genes (3):
- DCX (doublecortin): experiment (PMID 31327527)
- SOX11 (SRY-box transcription factor 11): experiment (PMID 31327527)
- SOX4 (SRY-box transcription factor 4): experiment (PMID 31327527)
